# protein acylation

Organism: Homo sapiens
Source: Harmonizome dataset GO Biological Process Annotations 2023
Set type: biological process
Association: gene-biological process associations from curated gene annotations
Measurement: association by literature curation

The addition of an acyl group, any group or radical of the form RCO- where R is an organic group, to a protein amino acid. (Gene Ontology, GO_0043543)

Genes (38):
CLOCK, CREBBP, EP300, FOXO1, GLUL, GTF2B, HHAT, ING4, ING5, KAT2A, KAT2B, KAT6A, LACRT, NAA10, NAA80, NAT10, PORCN, SELENOK, SPHK1, ZDHHC1, ZDHHC12, ZDHHC13, ZDHHC14, ZDHHC15, ZDHHC16,
ZDHHC17, ZDHHC18, ZDHHC2, ZDHHC20, ZDHHC21, ZDHHC22, ZDHHC23, ZDHHC3, ZDHHC5, ZDHHC6, ZDHHC7, ZDHHC8, ZDHHC9

Link: http://amigo.geneontology.org/amigo/term/GO_0043543
